Organism: Homo sapiens
Source: Probes & Drugs

Targets (24):
- CA7 (carbonic anhydrase 7): biochemical pActivity 8.42
- P4HB (prolyl 4-hydroxylase subunit beta): biochemical pActivity 5.15
- ACE (angiotensin I converting enzyme): inhibitor
- EEF2 (eukaryotic translation elongation factor 2): cellular pActivity 4.43
- IAP: biochemical pActivity 5.16
- KDM4E (lysine demethylase 4E): biochemical pActivity 4.9
- ALPL (alkaline phosphatase, biomineralization associated): biochemical pActivity 4.85
- EPHX2 (epoxide hydrolase 2): biochemical pActivity 4.55
- TGR: biochemical pActivity 4.95
- MAOA (monoamine oxidase A): biochemical pActivity 4.72
- PTPN1 (protein tyrosine phosphatase non-receptor type 1): biochemical pActivity 4.0
- POLB (DNA polymerase beta): biochemical pActivity 5.75
- HMGB1 (high mobility group box 1): biochemical pActivity 7.0
- XDH (xanthine dehydrogenase): biochemical pActivity 5.19
- ACHE (acetylcholinesterase (Yt blood group)): biochemical pActivity 4.07
- SLCO2B1 (solute carrier organic anion transporter family member 2B1): cellular pActivity 4.83
- AKR1B1 (aldo-keto reductase family 1 member B): inhibitor; biochemical pActivity 5.35
- CA12 (carbonic anhydrase 12): biochemical pActivity 7.02
- PKM (pyruvate kinase M1/2): biochemical pActivity 8.87
- MAPT (microtubule associated protein tau): biochemical pActivity 4.8
- CA4 (carbonic anhydrase 4): biochemical pActivity 7.12
- GAA (alpha glucosidase): biochemical pActivity 5.45
- CA2 (carbonic anhydrase 2): biochemical pActivity 5.8
- KDM1A (lysine demethylase 1A): biochemical pActivity 6.01

Compound: ISOQUERCETIN
